Organism: Danio rerio
Source: Gene Ontology annotations
Aspect: molecular function
Evidence codes: IBA biological aspect of ancestor

Genes annotated directly (1):
- tdgf1 (teratocarcinoma-derived growth factor 1): enables, IBA

GO term: nodal binding
Binding to a nodal protein, a member of the transforming growth factor-beta superfamily.
Identifier: GO:0038100
Parent terms: is a protein binding
